# NCK1

Organism: Homo sapiens
Source: Harmonizome dataset Pathway Commons Protein-Protein Interactions
Set type: interacting protein
Association: protein-protein associations from low-throughput or high-throughput protein-protein interaction data
Measurement: association by data aggregation

NCK adaptor protein 1. The protein encoded by this gene is one of the signaling and transforming proteins containing Src homology 2 and 3 (SH2 and SH3) domains. It is located in the cytoplasm and is an adaptor protein involved in transducing signals from receptor tyrosine kinases to downstream signal recipients such as RAS. Alternatively spliced transcript variants encoding different isoforms have been found. [provided by RefSeq, Jun 2010] (NCBI Entrez Gene Database, 4690)

Genes (341):
ABCG5, ABI1, ABL1, ABL2, ACAP1, ACTR2, ACTR3, ADAM15, ADGRL2, AFF2, AGER, AIRE, AKAP6, ANGPT1, ANGPT4, ANK2, APOL5, ARF6, ARHGAP32, ARHGEF11, ARHGEF7, ARPC1B, ARPC2, ARPC3, ARPC4,
ARPC5, ASAP1, ASAP2, ASB16, ASXL1, ATP2A3, BAZ2A, BCAR1, BICRA, BLNK, BRCA1, BRD4, BRK1, BRPF3, BTK, C6, CAD, CAST, CAV2, CBL, CBLB, CCKBR, CCR10, CD247, CD3E,
CD79A, CD79B, CDC27, CDC42, CELSR2, CELSR3, CHAF1A, CHRD, CKAP5, CNTFR, CNTNAP1, CRK, CRKL, CSDE1, CSMD2, CSNK1G2, CTNNAL1, CYFIP2, CYP4F2, DAB2, DAG1, DCC, DDX1, DLGAP1, DLGAP2,
DLGAP3, DLGAP4, DLX4, DNM1, DNM2, DOCK1, DOCK3, DOK1, DOK2, DRD3, DRD4, DROSHA, DTNBP1, DUSP15, DVL1, DVL2, DVL3, ECT2, EFS, EGFR, EHMT2, EIF2B2, EIF2S2, ELK3, EPHB1,
EPHB2, EPS15, EPX, ERBB3, ERBB4, F2RL2, FAM110A, FANCA, FASLG, FASN, FCGR2B, FCGR2C, FER, FGFR1, FLNB, FLNC, FLT1, FLT3, FOXH1, FRS2, FYB1, FYN, GAB1, GAB2, GABBR1,
GAD1, GHR, GNS, GOPC, GPR45, GRAP2, GRB2, GSTZ1, H1-4, HNF4A, HNRNPR, HOXC8, HRAS, HSPA1B, HSPA5, HSPA8, HSPA9, ID4, IGHD, IGHM, IGKC, IGKV1-5, IGKV4-1, IGLC1, IGLC2,
IGLC3, IGLC6, IL3RA, INPP5D, INPP5J, INPP5K, INPPL1, ISG20L2, ITK, ITPR1, ITPR2, ITPR3, JAK2, KDR, KHDRBS1, KIF13A, KIFC2, KIT, KMT2B, LCK, LCP2, LRFN4, LRP8, LRRC3, MAP4,
MAP4K1, MAP4K3, MAP4K4, MAP4K5, MAPK11, MAPK14, MAPK8, MED14, MEPE, MET, MINK1, MPDZ, MYLK, MYRIP, NCK2, NCKAP1, NCKAP5, NCKIPSD, NEDD9, NEK8, NELFB, NFASC, NHSL3, NKX2-1, NOTCH3,
NPHS1, NPVF, NR5A1, NRAS, NTRK2, NXPH3, OXT, P2RX7, PAK1, PAK2, PAK3, PALM2AKAP2, PALS1, PAX3, PAX7, PDGFA, PDGFB, PDGFRA, PDGFRB, PDIA2, PFN1, PHACTR2, PHC2, PIK3C2A, PIK3C2B,
PIK3C2G, PIK3CA, PIK3CB, PIK3CD, PIK3CG, PIK3R1, PIK3R2, PIK3R3, PIK3R5, PIK3R6, PIP4K2A, PIP4K2B, PIP5K1A, PIP5K1B, PIP5K1C, PKN2, PLCG1, PNMA2, POLR1B, PPP2CA, PPP2CB, PPP2R1A, PRICKLE3, PRKACA, PRKACB,
PRKACG, PRMT1, PRX, PTEN, PTK2, PTPN13, PTPN4, PXN, RAB11B, RAC1, RAG1, RALGPS1, RAPGEF1, RASA1, RELN, RERG, RHOU, RIMS1, RIMS2, RIN3, RP1L1, RPL13, RPP38, RRAS, RYR1,
SASH1, SCARF2, SELENON, SEMA7A, SF3B4, SH3KBP1, SHANK2, SHANK3, SHROOM2, SLC22A3, SLC23A1, SLC24A1, SNX12, SNX17, SNX27, SNX3, SNX7, SNX8, SOCS1, SOCS7, SORBS2, SOS1, SOS2, SP1, SPEN,
SRC, SUV39H2, SYK, SYNJ1, SYNJ2, SYNPO, TBK1, TEK, TGDS, TGOLN2, TLR9, TMPO, TNIK, TNK2, TPSAB1, TPSB2, TPX2, TRAIP, TRIM39, TRIO, TUBA1A, TULP1, UBA52, UBASH3B, UBC,
URB1, UTRN, VAV1, VLDLR, VPS13A, WAS, WASF1, WASL, WIPF1, YES1, YWHAB, YWHAE, YWHAG, YWHAH, YWHAQ, YWHAZ

Link: http://www.ncbi.nlm.nih.gov/gene/4690
